proliferations
Homo sapiens, Harmonizome dataset GeneRIF Biological Term Annotations

Set type: biological term
Association: gene-biological term associations from literature-supported statements describing functions of genes
Measurement: association by literature curation

Genes (32):
- TP53 (tumor protein p53)
- KCNJ5 (potassium inwardly rectifying channel subfamily J member 5)
- CDKN2A (cyclin dependent kinase inhibitor 2A)
- IFNB1 (interferon beta 1)
- ERBB2 (erb-b2 receptor tyrosine kinase 2)
- MKI67 (marker of proliferation Ki-67)
- MUC5AC (mucin 5AC, oligomeric mucus/gel-forming)
- APLNR (apelin receptor)
- ATP2B3 (ATPase plasma membrane Ca2+ transporting 3)
- KRT5 (keratin 5)
- NKX2-1 (NK2 homeobox 1)
- GATA3 (GATA binding protein 3)
- HMGB2 (high mobility group box 2)
- CDX2 (caudal type homeobox 2)
- CTNNB1 (catenin beta 1)
- CD68 (CD68 molecule)
- VEGFA (vascular endothelial growth factor A)
- APLN (apelin)
- S100A6 (S100 calcium binding protein A6)
- TP63 (tumor protein p63)
- BRAF (B-Raf proto-oncogene, serine/threonine kinase)
- S100P (S100 calcium binding protein P)
- MITF (melanocyte inducing transcription factor)
- CD207 (CD207 molecule)
- KRT20 (keratin 20)
- ALK (ALK receptor tyrosine kinase)
- CALB2 (calbindin 2)
- ATF3 (activating transcription factor 3)
- MMP3 (matrix metallopeptidase 3)
- ZIC1 (Zic family zinc finger 1)
- ESR1 (estrogen receptor 1)
- ATP1A1 (ATPase Na+/K+ transporting subunit alpha 1)
